Organism: Macaca mulatta
Source: Gene Ontology annotations
Aspect: molecular function
Evidence codes: IEA electronic annotation

Genes annotated directly (1):
- SLC25A45 (solute carrier family 25 member 45): enables, IEA

GO term: N(6),N(6),N(6)-trimethyl-L-lysine transmembrane transporter activity
Enables the transfer of N(6),N(6),N(6)-trimethyl-L-lysine from one side of a membrane to the other.
Identifier: GO:7770026
Parent terms: is a L-amino acid transmembrane transporter activity
